Organism: Xenopus tropicalis
Source: Alliance of Genome Resources disease annotations
Further genes annotated only to more specific terms: 363
Evidence codes: IEA electronic annotation

Associated genes (11):
- atm (ATM serine/threonine kinase): implicated via orthology, IEA based on Atm (Rno)
- chd4 (chromodomain helicase DNA binding protein 4): implicated via orthology, IEA based on CHD4 (Hsa)
- hsp70 (heat shock 70kDa protein): implicated via orthology, IEA based on Hspa1b (Rno)
- hspa1b (heat shock protein family A (Hsp70) member 1B): implicated via orthology, IEA based on Hspa1b (Rno)
- hspa1l (heat shock protein family A (Hsp70) member 1 like): implicated via orthology, IEA based on Hspa1b (Rno)
- mad1l1 (mitotic arrest deficient 1 like 1): implicated via orthology, IEA based on MAD1L1 (Hsa)
- malt1 (MALT1 paracaspase): implicated via orthology, IEA based on MALT1 (Hsa)
- pafah1b2 (platelet activating factor acetylhydrolase 1b catalytic subunit 2): implicated via orthology, IEA based on PAFAH1B2 (Hsa)
- rela (RELA proto-oncogene, NF-kB subunit): implicated via orthology, IEA based on RELA (Hsa)
- stat5b (signal transducer and activator of transcription 5B): implicated via orthology, IEA based on STAT5B (Hsa)
- ubiad1 (UbiA prenyltransferase domain containing 1): implicated via orthology, IEA based on heix (Dme)

Disease: lymphoma
A hematologic cancer that affects lymphocytes that reside in the lymphatic system and in blood-forming organs.
Identifier: DOID:0060058
Synonyms: germinoblastic sarcoma; germinoblastic sarcomas; germinoblastoma; germinoblastomas; lymphoid cancer; lymphomas
Parent terms: is a lymphatic system cancer; is a lymphoproliferative syndrome; is a hematologic cancer; is a Neoplasms by Histologic Type
Child terms with annotated genes: non-Hodgkin lymphoma (253); B-cell acute lymphoblastic leukemia (59); lymphoid leukemia (257); chronic lymphocytic leukemia (14); testicular lymphoma (1); central nervous system lymphoma (4); Hodgkin's lymphoma (12); gastrointestinal lymphoma (1)
